Organism: Homo sapiens
Source: Gene Ontology annotations
Aspect: biological process
Evidence codes: IEA electronic annotation; IMP mutant phenotype

Genes annotated directly (3):
- SIRPA (signal regulatory protein alpha): involved in, IMP (occurs in peripheral blood mononuclear cell) PMID:11509594
- CD47 (CD47 molecule): involved in, IMP (occurs in peripheral blood mononuclear cell) PMID:11509594
- IL12RB2 (interleukin 12 receptor subunit beta 2): involved in, IEA

Further genes annotated to more specific terms (8):
IL12A, IL12B, IL12RB1, JAK2, P4HB, PLCB1, STAT4, TYK2

GO term: cellular response to interleukin-12
Any process that results in a change in state or activity of a cell (in terms of movement, secretion, enzyme production, gene expression, etc.) as a result of an interleukin-12 stimulus.
Identifier: GO:0071349
Synonyms: cellular response to IL-12
Parent terms: is a response to interleukin-12; is a cellular response to cytokine stimulus
Child terms with annotated genes: interleukin-12-mediated signaling pathway (9)
